# PMC2909548__F4

Organism: Homo sapiens
Source: Harmonizome dataset PFOCR Pathway Figure Associations 2024
Set type: pathway
Association: protein-pathway associations extracted from figures in published literature
Measurement: association by literature curation

Protein-protein interaction maps comprising the transforming growth factor B signaling pathway of transcription factors associated with liver cell proliferation (Pathway Figure Optical Character Recognition, )

Genes (18):
- ATF3 (activating transcription factor 3)
- ATF4 (activating transcription factor 4)
- CNOT3 (CCR4-NOT transcription complex subunit 3)
- CREB3L2 (cAMP responsive element binding protein 3 like 2)
- CSK (C-terminal Src kinase)
- DPF2 (double PHD fingers 2)
- FHL2 (four and a half LIM domains 2)
- GDI1 (GDP dissociation inhibitor 1)
- GNB2 (G protein subunit beta 2)
- GNL1 (G protein nucleolar 1)
- ID3 (inhibitor of DNA binding 3)
- NFKBIA (NFKB inhibitor alpha)
- PTP4A1 (protein tyrosine phosphatase 4A1)
- ZNF212 (zinc finger protein 212)
- ZNF3 (zinc finger protein 3)
- ZNF331 (zinc finger protein 331)
- ZNF408 (zinc finger protein 408)
- ZNF626 (zinc finger protein 626)

Study: PMC2909548
Link: https://pfocr.wikipathways.org/figures/PMC2909548__F4.html
